microRNA set: GO0004948 calcitonin receptor activity
Species: Homo sapiens
Database: miEAA, miRWalk GO mature

microRNAs (1):
- hsa-miR-124-3p
